Organism: Caenorhabditis elegans
Source: WormEnrichr library Coexpression Predicted GO Biological Process 2018
Set type: genes predicted for the term from their co-expression with genes already linked to it

Genes (200):
ints-2, apc-17, ulp-2, him-1, czw-1, rrf-3, ntl-2.2, mex-1, pup-2, math-33, scc-2, imb-3, bmk-1, spt-5, unc-40, gon-4, npp-21, rsa-2, wago-4, ergo-1, clk-2, ect-2, mrp-4, usp-5, wrn-1,
arid-1, sep-1, srgp-1, dsh-2, wee-1.3, zwl-1, vps-15, glh-2, hda-1, sec-31, mcm-4, ced-3, nmy-2, cid-1, mre-11, hat-1, usip-1, cyp-31A2, npp-3, atm-1, zyg-12, hrde-1, imb-2, apr-1, him-17,
sun-1, nop-1, hcf-1, let-99, msh-6, nos-3, prp-8, cku-70, acly-2, sin-3, orc-1, sur-2, rga-3, pam-1, npp-8, pash-1, puf-8, scc-1, met-2, cmtr-1, ima-2, mut-7, F25G6.9, cgh-1, let-711,
klp-19, egl-45, lem-3, tbcd-1, cdk-2, sftb-1, cyp-31A3, npp-7, npp-14, scc-3, zyg-9, pole-1, mel-28, crml-1, gld-1, ubr-5, dna-2, ama-1, pold-1, uba-1, smc-4, lex-1, nos-1, snf-6, nasp-2,
msh-2, nprt-1, ani-1, lin-13, cye-1, top-2, mus-101, cpg-1, npp-10, hcp-1, egg-4, ima-1, npp-6, htp-3, gla-3, sdha-2, mcm-7, spd-1, cept-2, taf-6.2, mcd-1, rnr-1, rga-4, efa-6, mrp-7,
isw-1, kca-1, npp-9, ani-2, spt-16, puf-3, wve-1, snrp-200, gld-3, Y57A10A.31, rcor-1, ints-1, uba-2, T16G12.6, ifet-1, plk-1, cdt-2, M04F3.5, hcp-4, xpo-1, pgap-1, rpn-2, K12D12.5, par-3, C01F1.6,
dog-1, psme-4, gfat-2, lin-36, spd-5, mlst-8, apc-1, aspm-1, ubq-1, tpp-2, sqv-5, klp-18, cpb-3, tlk-1, prg-1, xpf-1, emb-5, capg-1, F26F2.7, gex-3, spd-2, kin-4, npp-15, hcp-2, hsr-9,
rpn-1, lin-5, hira-1, gld-4, tim-1, parg-1, tbc-2, rtel-1, gpa-16, egg-5, smgl-2, cul-3, nfi-1, mat-1, csr-1, coh-4, glp-1, rnp-8, set-9, icp-1, drp-1, rod-1, mep-1, rme-2, elli-1

Set: regulation of cytokinetic process (GO:0032954)
